# ZNF324B (zinc finger protein 324B)

Organism: Homo sapiens
Source: ChEA3 tissue library, muscle
Content: genes co-expressed with the factor in samples of this tissue

Co-expressed genes (300):
CH17-39B16.2, YPEL5P3, RP11-435I10.5, GSTA7P, SETP7, AC015922.5, RP11-339F13.2, SDR42E2, ABHD17AP4, SLC2A7, UGT1A9, HBZP1, CHCHD3P3, RP11-290H9.2, XXBAC-B33L19.15, RP11-638L3.4, RP11-613M5.1, HNRNPCL4, RP11-644F5.15, AP001258.5, U91328.2, RNF126P1, CALR3, KRT28, TRBV30,
RP11-382N13.3, ALDOB, RP11-400G3.5, IFITM5, TM4SF4, HMGB3P2, MIA-RAB4B, RP11-795H16.2, AC092066.6, RBM43P1, SUMO1P4, RPS3AP33, CGA, ZGPAT, DDX11L16, CTD-2006C1.10, WDR38, RP11-727F15.14, CFAP210, CXCL17, FCGR2A, SOX1, RP11-108O10.8, RFPL4AP6, MEP1B,
RP11-540D14.8, UGT1A10, PKD2L1, CTD-2561J22.3, RP11-453E17.4, AC255093.1, EEF1E1-BLOC1S5, SETP5, CREB3L3, C7orf33, HNRNPA3P11, GRK1, HNRNPA1P15, CSH1, PGC, HAUS6P3, RPL7P46, HNRNPA1P12, RP11-305B6.1, RP11-578F21.2, RP11-54F2.1, RP11-564P9.1, AC091492.2, SLFN14, RP5-994D16.12,
LIN37, CPA5, POU2F3, SPAG6, CLDND2, ANKRD66, ENPP7, CH17-270A2.2, FKBP6, FASLG, TULP1, AC004386.4, ASPDH, FSCN1P1, RP11-54D18.2, RP11-468E2.6, RP11-446E24.4, HMGB3P22, CT55, ELL2P1, CRH, TRAT1, CTD-2207L17.1, KRT17P1, CTD-2158P22.1,
AC004980.7, DLX6, RP11-167N4.4, TOP3BP1, PRG2, RLN2, VSIG8, H2BC7, GBA3, RP11-434D2.9, APOF, AC003002.6, CTD-3105H18.16, MS4A5, CTD-2006C1.13, GNG3, WNT7A, SPATA31F1, ZBED8, C20orf202, KCNA6, AC104389.1, DMP1, H2BC15, MMP13,
RAP2CP1, PSG3, CTD-2647E9.1, SLC6A19, C10orf62, AHSP, BTNL3, GPR21, HPGDS, ING1, NF1P10, RPL37AP1, HES7, PROCA1, NAPSA, LNP1, DPEP1, ANGPTL8, SUCLG2P2, ABCB5, SLC7A5P1, RPS2P45, EMX2, CROCC2, MRPL37P1,
SEPTIN7P9, CCDC28A-AS1, NEK8, ZNF628, H2BC18, H2BC8, CCAR1, H2BC6, TNFSF9, ADAMTS7P1, RTL1, TUBA5P, UST, FAM221B, UBAP2, WRAP53, ZNF132, LRRC37A9P, WBP1, RANBP1, SCUBE2, PDE6G, LRP2BP, H2AC17, KCNMB2,
C9orf43, SP5, H4C16, RP11-96O20.4, PMS2P7, DKC1, TMEM107, CTD-2554C21.1, CTSE, H4C15, H3C6, KISS1, CDHR2, TMC5, IGFBP1, GABRA5, NPM1P14, RP11-701H24.9, H3C10, CYB5D2, ATRIP, CTC1, HEMGN, SUGP1, RP11-723O4.6,
C2orf42, RP11-628J14.1, H2AC12, GNL3, CCNL1, RP11-886H22.1, DBP, KLLN, RBMX, C12orf57, LRRC46, SPACA6, RPL21, CSKMT, NOP58, LRRC37A6P, MAGED4, MFSD8, RP1-317E23.6, CCDC87, ZNF263, COG8, PHOSPHO1, H4C5, HES1,
HSD17B1P1, POP4, RP11-170M17.2, S100P, EIF4A2, CALY, RPL23AP37, METTL14, SLU7, FGF4, PHB1P19, GLTPD2, ING4, BLTP3A, ZIC4, MINDY4, VILL, CDC5L, PUS1, TRAF6, MCEMP1, TRO, SNHG33, CEP83, TIGD6,
CYP3A4, RP11-44M6.3, AC112497.1, ABCG2, CUL9, IWS1, PRPF3, SPMIP6, NOP56, H4C9, ACSL5, SCAND3, LGMNP1, SOWAHA, AC006486.9, LRRC37A, MRPL55, PFN4, PRAP1, AC069368.3, AC003002.4, LYPD4, GCM1, ARIH2OS, RP1-169K13.3,
RP11-420K10.1, METTL15, SFTPA1, C19orf44, CTD-2027I19.2, RP11-606M12.1, AC083899.1, RIBC2, KIRREL2, GBP1P1, TBC1D23, CALML4, H2BC21, PAQR5, RUNDC3A, SLC15A1, TMUB2, HOXA10-HOXA9, KCNK17, CCDC134, GSC, DDX39B, PSG1, PTPRR, PRKCG
